cyanoalanine nitrilase activity
Arabidopsis thaliana, Gene Ontology annotations

Catalysis of the reaction: 3-cyano-L-alanine + 2 H2O + H+ = L-aspartate + NH4.

Identifier: GO:0047427
Parent terms: is a nitrilase activity
Aspect: molecular function
Evidence codes: IDA direct assay; IEA electronic annotation

Genes annotated directly (1):
- NIT4 (nitrilase 4): enables, IDA PMID:11060302; IEA
